# chaperonin-containing T-complex (GO:0005832)

Organism: Saccharomyces cerevisiae
Source: YeastEnrichr library GO Cellular Component 2018
Set type: genes annotated to a Gene Ontology cellular component

Genes (11):
- CCT2 (chaperonin-containing T-complex subunit CCT2)
- CCT3 (chaperonin-containing T-complex subunit CCT3)
- CCT4 (chaperonin-containing T-complex subunit CCT4)
- CCT5 (chaperonin-containing T-complex subunit CCT5)
- CCT6 (chaperonin-containing T-complex subunit CCT6)
- CCT7 (chaperonin-containing T-complex subunit CCT7)
- CCT8 (chaperonin-containing T-complex subunit CCT8)
- HSP42 (heat shock protein HSP42)
- SSA1 (Hsp70 family ATPase SSA1)
- SSA2 (Hsp70 family chaperone SSA2)
- TCP1 (chaperonin-containing T-complex alpha subunit TCP1)
